regulation of apoptosis involved in tissue homeostasis
Drosophila melanogaster, Gene Ontology annotations

Any process that modulates the occurrence or rate of cell death by apoptosis that results in the maintenance of the steady-state number of cells within a tissue.

Identifier: GO:0060785
Parent terms: is a regulation of apoptotic process; part of homeostasis of number of cells within a tissue
Aspect: biological process
Evidence codes: IMP mutant phenotype

Genes annotated directly (1):
- p53 (p53): involved in, IMP PMID:25882045
